# phosphatidylinositol-3,5-bisphosphate 3-phosphatase activity

Organism: Macaca mulatta
Source: Gene Ontology annotations
Aspect: molecular function
Evidence codes: IBA biological aspect of ancestor; IEA electronic annotation

Catalysis of the reaction: 1-phosphatidyl-1D-myo-inositol 3,5-bisphosphate + H2O = 1-phosphatidyl-1D-myo-inositol 5-phosphate + phosphate + 2 H+.

Genes annotated directly (2):
- MTM1 (myotubularin 1): enables, IBA; IEA
- MTMR14 (myotubularin related protein 14): enables, IBA; IEA

Genes annotated directly: enables, IEA (6):
- MTMR6 (myotubularin related protein 6)
- MTMR7 (myotubularin related protein 7)
- MTMR8 (myotubularin related protein 8)
- PTPRQ (protein tyrosine phosphatase receptor type Q)
- SYNJ1 (synaptojanin 1)
- SYNJ2 (synaptojanin 2)

Genes annotated directly: enables, IEA; IBA (4):
MTMR1 MTMR2 MTMR3 MTMR4

Identifier: GO:0052629
Parent terms: is a phosphatidylinositol-3,5-bisphosphate phosphatase activity
